GO term: mitotic DNA damage checkpoint signaling
Species: Drosophila melanogaster
Database: Gene Ontology annotations
Description: A signal transduction process involved in mitotic DNA damage checkpoint.
Identifier: GO:0044773
Synonyms: intracellular signaling cascade involved in mitotic DNA damage checkpoint; mitotic DNA damage checkpoint; signal transduction involved in mitotic DNA damage checkpoint
Parent terms: is a DNA damage checkpoint signaling; is a mitotic DNA integrity checkpoint signaling
Child terms with annotated genes: mitotic G2 DNA damage checkpoint signaling (11); mitotic G1 DNA damage checkpoint signaling (2); mitotic intra-S DNA damage checkpoint signaling (7)
Aspect: biological process
Evidence codes: IBA biological aspect of ancestor; IDA direct assay; IMP mutant phenotype

Genes annotated directly (3):
- CG10177 (uncharacterized protein): involved in, IBA
- Hus1-like (Hus1-like): involved in, IMP PMID:17327271
- lok (loki): involved in, IDA PMID:21570978; IBA

Further genes annotated to more specific terms (17):
- Claspin (claspin)
- Dsor1 (Downstream of raf1)
- mus101 (mutagen-sensitive 101)
- CHES-1-like (Checkpoint suppressor 1-like)
- tefu (telomere fusion)
- Tctp (Translationally controlled tumor protein)
- Fancd2 (Fancd2)
- nbs (nbs)
- Rad17 (Rad17)
- l(2)dtl (lethal-(2)-denticleless)
- mus81 (mus81)
- mre11 (meiotic recombination 11)
- CG43295 (uncharacterized protein)
- Cdk1 (Cyclin-dependent kinase 1)
- CG10336 (uncharacterized protein)
- Mnn1 (Menin 1)
- grp (grapes)
